GO term: aldehyde metabolic process
Species: Canis lupus familiaris
Database: Gene Ontology annotations
Description: The chemical reactions and pathways involving aldehydes, any organic compound with the formula R-CH=O, as carried out by individual cells.
Identifier: GO:0006081
Synonyms: aldehyde metabolism; alkanal metabolic process; alkanal metabolism
Parent terms: is a metabolic process
Child terms with annotated genes: methylglyoxal metabolic process (5); glyceraldehyde-3-phosphate metabolic process (8); aldosterone metabolic process (2); retinal metabolic process (9); pyridoxal 5'-phosphate metabolic process (4); aldehyde biosynthetic process (7); aldehyde catabolic process (17); formaldehyde metabolic process (6); glyoxylate metabolic process (5); glyoxal metabolic process (1)
Aspect: biological process
Evidence codes: IBA biological aspect of ancestor; IEA electronic annotation

Genes annotated directly (3):
- ALDH3A1 (aldehyde dehydrogenase 3 family member A1): involved in, IEA
- ADH4 (alcohol dehydrogenase 4 (class II), pi polypeptide): involved in, IEA
- ALDH9A1 (aldehyde dehydrogenase 9 family member A1): involved in, IEA

Genes annotated directly: involved in, IEA; IBA (4):
- ALDH3B2
- ALDH3B1 (aldehyde dehydrogenase 3 family member B1)
- A0A8I3S2H0
- LOC119868887 (aldehyde dehydrogenase family 3 member A2-like)

Further genes annotated to more specific terms (40):
- TALDO1 (transaldolase 1)
- DHRS4 (dehydrogenase/reductase 4)
- HYI (hydroxypyruvate isomerase (putative))
- A0A8I3PNC6
- AGXT2 (alanine--glyoxylate aminotransferase 2)
- RPIA (ribose 5-phosphate isomerase A)
- GRHPR (glyoxylate and hydroxypyruvate reductase)
- BCO1 (beta-carotene oxygenase 1)
- GATD1 (glutamine amidotransferase class 1 domain containing 1)
- ALDH8A1 (aldehyde dehydrogenase 8 family member A1)
- SDR16C5 (short chain dehydrogenase/reductase family 16C member 5)
- ALDH1A3 (aldehyde dehydrogenase 1 family member A3)
- CYP11B1 (cytochrome P450 family 11 subfamily B member 1)
- EDNRB (endothelin receptor type B)
- SHPK (sedoheptulokinase)
- A0A8I3RVG4
- HOGA1 (4-hydroxy-2-oxoglutarate aldolase 1)
- A0A8I3RZB1
- HAGHL (hydroxyacylglutathione hydrolase like)
- TPI1 (triosephosphate isomerase 1)
- PNPO (pyridoxamine 5'-phosphate oxidase)
- PDXP (pyridoxal phosphatase)
- ALPL (alkaline phosphatase, biomineralization associated)
- AGXT (alanine--glyoxylate and serine--pyruvate aminotransferase)
- RPE (ribulose-5-phosphate-3-epimerase)
- BCO2 (beta-carotene oxygenase 2)
- A0A8I3PX46
- PNKD (PNKD metallo-beta-lactamase domain containing)
- ADH5 (alcohol dehydrogenase 5 (class III), chi polypeptide)
- SLC25A10 (solute carrier family 25 member 10)
- RDH10 (retinol dehydrogenase 10)
- HAGH (hydroxyacylglutathione hydrolase)
- PCK1 (phosphoenolpyruvate carboxykinase 1)
- TKT (transketolase)
- RPE65 (retinoid isomerohydrolase RPE65)
- RDH13 (retinol dehydrogenase 13)
- ESD (esterase D)
- PDXK (pyridoxal kinase)
- ALDH1A1 (aldehyde dehydrogenase 1 family member A1)
- PARK7 (Parkinsonism associated deglycase)
